microRNA set: Phkb
Species: Mus musculus
Database: miEAA, miRTarBase mature

microRNAs (1):
- mmu-miR-758-3p
